catecholaminergic polymorphic ventricular tachycardia 3
Saccharomyces cerevisiae S288C, Alliance of Genome Resources disease annotations

A catecholaminergic polymorphic ventricular tachycardia that is characterized by early onset mortality and has material basis in variation in the chromosomal region 7p22-p14.

Identifier: DOID:0060677
Synonyms: CPVT3; CVPT3; TECRL-RELATED CONDITION; TECRL-RELATED DISORDERS
Parent terms: is a catecholaminergic polymorphic ventricular tachycardia
Evidence codes: IEA electronic annotation

Associated genes (1):
- TSC13 (trans-2-enoyl-CoA reductase (NADPH) TSC13): implicated via orthology, IEA based on TECRL (Hsa)
